microRNA set: ODF2
Species: Homo sapiens
Database: miEAA, miRTarBase mature

microRNAs (2):
hsa-miR-375-3p, hsa-miR-26b-5p
